ferrous iron binding
Homo sapiens, miEAA, miRPathDB GO Molecular function mature

microRNAs (1):
- hsa-miR-589-5p
